# DNA replication preinitiation complex

Organism: Saccharomyces cerevisiae S288C
Source: Gene Ontology annotations
Aspect: cellular component
Evidence codes: IBA biological aspect of ancestor; IDA direct assay; IGI genetic interaction; IMP mutant phenotype; IPI physical interaction; NAS non-traceable author statement

A protein-DNA complex assembled at eukaryotic DNA replication origins immediately prior to the initiation of DNA replication. The preinitiation complex is formed by the assembly of additional proteins onto an existing prereplicative complex. In budding yeast, the additional proteins might include Cdc45p, Sld2p, Sld3p, Dpb11p, DNA polymerases, and others; in fission yeast the GINS complex is present.

Genes annotated directly (22):
- CDC6 (AAA family ATPase CDC6): part of, IDA PMID:9554851
- CDC45 (DNA replication initiation factor CDC45): part of, IDA PMID:9335335; IDA PMID:9554851; IBA
- MCM6 (MCM DNA helicase complex subunit MCM6): part of, IDA PMID:9554851
- SLD2 (Sld2p): part of, NAS PMID:17167417; IDA PMID:20231317; IGI with PSF1 PMID:20231317; IGI with SLD5 PMID:20231317; 3 more
- SLD5 (DNA replication protein SLD5): part of, IGI with DPB11 PMID:12730134; IMP PMID:12730134
- DPB11 (protein kinase activating protein DPB11): part of, IMP PMID:17167415; NAS PMID:17167417
- MCM7 (DNA replication licensing factor MCM7): part of, IDA PMID:9554851
- PSF3 (DNA replication protein PSF3): part of, IPI with PSF1 PMID:12730134
- ORC1 (origin recognition complex subunit 1): part of, IDA PMID:9554851
- MCM3 (MCM DNA helicase complex subunit MCM3): part of, IPI with CDC45 PMID:9554851
- SLD7 (Sld7p): part of, IDA PMID:21487389
- ORC3 (origin recognition complex subunit 3): part of, IDA PMID:9554851; IBA
- ORC4 (origin recognition complex subunit 4): part of, IDA PMID:9554851
- PSF2 (DNA replication protein PSF2): part of, IPI with PSF1 PMID:12730134
- SLD3 (Sld3p): part of, IPI with CDC45 PMID:11296242; NAS PMID:17167417; IBA
- MCM4 (MCM DNA helicase complex subunit MCM4): part of, IDA PMID:9554851
- MCM5 (MCM DNA helicase complex subunit MCM5): part of, IPI with CDC45 PMID:9554851
- ORC5 (origin recognition complex subunit 5): part of, IDA PMID:9554851
- MCM2 (MCM DNA helicase complex subunit MCM2): part of, IDA PMID:9554851
- ORC2 (origin recognition complex subunit 2): part of, IDA PMID:9554851
- PSF1 (DNA replication protein PSF1): part of, IGI with DPB11 PMID:12730134; IMP PMID:12730134
- ORC6 (origin recognition complex subunit 6): part of, IDA PMID:9554851

Identifier: GO:0031261
Synonyms: pre-IC
Parent terms: is a protein-DNA complex; is a nuclear protein-containing complex; part of nucleoplasm
Child terms with annotated genes: GINS complex (4); CMG complex (11)
